Organism: Sus scrofa
Source: Gene Ontology annotations
Aspect: cellular component
Evidence codes: IEA electronic annotation

Genes annotated directly (1):
- LMAN1 (lectin, mannose binding 1): part of, IEA

GO term: cargo receptor complex
Any protein complex that is part of a membrane and which functions as a cargo receptor.
Identifier: GO:0062137
Parent terms: is a membrane protein complex
